# REACTOME_MITOCHONDRIAL_TRANSLATION

Organism: Mus musculus
Source: MSigDB 2026.2.Mm, Reactome pathways

Mitochondrial translation

Members (106):
Aurkaip1, Chchd1, Dap3, Eral1, Gadd45gip1, Gfm1, Gfm2, Malsu1, Mief1, Mrpl1, Mrpl10, Mrpl11, Mrpl12, Mrpl13, Mrpl14, Mrpl15, Mrpl16, Mrpl17, Mrpl18, Mrpl19, Mrpl2, Mrpl20, Mrpl21, Mrpl22, Mrpl23,
Mrpl24, Mrpl27, Mrpl28, Mrpl3, Mrpl30, Mrpl32, Mrpl33, Mrpl34, Mrpl35, Mrpl36, Mrpl37, Mrpl38, Mrpl39, Mrpl4, Mrpl40, Mrpl41, Mrpl42, Mrpl43, Mrpl44, Mrpl45, Mrpl46, Mrpl47, Mrpl48, Mrpl49, Mrpl50,
Mrpl51, Mrpl52, Mrpl53, Mrpl54, Mrpl55, Mrpl57, Mrpl58, Mrpl9, Mrps10, Mrps11, Mrps12, Mrps14, Mrps15, Mrps16, Mrps17, Mrps18a, Mrps18b, Mrps18c, Mrps2, Mrps21, Mrps22, Mrps23, Mrps24, Mrps25, Mrps26,
Mrps27, Mrps28, Mrps30, Mrps31, Mrps33, Mrps34, Mrps35, Mrps36, Mrps5, Mrps6, Mrps7, Mrps9, Mrrf, mt-Atp6, mt-Atp8, mt-Co1, mt-Co2, mt-Co3, mt-Cytb, mt-Nd1, mt-Nd2, mt-Nd3, mt-Nd4, mt-Nd4l, mt-Nd5,
mt-Nd6, Mtrf1, Mtrf1l, Ndufab1, Oxa1l, Ptcd3

Exact source: R-MMU-5368287
